Organism: Homo sapiens
Source: Harmonizome dataset GO Biological Process Annotations 2015
Set type: biological process

Genes (15):
- MC4R (melanocortin 4 receptor)
- CFAP20 (cilia and flagella associated protein 20)
- TRH (thyrotropin releasing hormone)
- ANKRD26 (ankyrin repeat domain 26)
- TACR3 (tachykinin receptor 3)
- QRFP (pyroglutamylated RFamide peptide)
- AGRP (agouti related neuropeptide)
- MC1R (melanocortin 1 receptor)
- INS (insulin)
- RETN (resistin)
- UCN (urocortin)
- CNR1 (cannabinoid receptor 1)
- NPY2R (neuropeptide Y receptor Y2)
- CRHR1 (corticotropin releasing hormone receptor 1)
- SGIP1 (SH3GL interacting endocytic adaptor 1)

Gene list: regulation of feeding behavior
Any process that modulates the rate, frequency or extent of the behavior associated with the intake of food. (Gene Ontology, GO_0060259)
Link: http://amigo.geneontology.org/amigo/term/GO:0060259
